Organism: Homo sapiens
Source: miRecords validated targets

Validated targets (3):
- CCND1 (cyclin D1): PMID 18710938, 21062975
- LEFTY1 (left-right determination factor 1): PMID 19386261
- LEFTY2 (left-right determination factor 2): PMID 19386261

microRNA: hsa-miR-302a
